Organism: Homo sapiens
Source: INOH, ConsensusPathDB

Genes (7):
UROS, PPOX, ALAD, FECH, CPOX, HMBS, UROD

Pathway: Porphyrin metabolism
